Voltage-dependent calcium channel, alpha-1 subunit
Homo sapiens, Harmonizome dataset InterPro Predicted Protein Domain Annotations

Link: https://www.ebi.ac.uk/interpro/entry/IPR002077
Set type: protein domain
Association: protein-protein domain associations by sequence similarity to domain signatures
Measurement: association by computational motif search

Genes (9):
CACNA1A, CACNA1B, CACNA1C, CACNA1D, CACNA1E, CACNA1F, CACNA1G, CACNA1I, CACNA1S
